# NR4A2

Organism: Homo sapiens
Source: miEAA, miRTarBase mature

microRNAs (16):
hsa-miR-129-5p, hsa-miR-133a-3p, hsa-miR-19a-3p, hsa-miR-206, hsa-miR-217-5p, hsa-miR-302d-3p, hsa-miR-335-5p, hsa-miR-34a-3p, hsa-miR-34a-5p, hsa-miR-3617-3p, hsa-miR-3675-3p, hsa-miR-372-3p, hsa-miR-4310, hsa-miR-520f-5p, hsa-miR-548c-3p, hsa-miR-7157-5p
